# procollagen galactosyltransferase activity

Organism: Danio rerio
Source: Gene Ontology annotations
Aspect: molecular function
Evidence codes: IBA biological aspect of ancestor; IEA electronic annotation; ISS sequence or structural similarity

Catalysis of the reaction: UDP-galactose + procollagen 5-hydroxy-L-lysine = UDP + procollagen 5-(D-galactosyloxy)-L-lysine.

Genes annotated directly (4):
- colgalt1a (collagen beta(1-O)galactosyltransferase 1a): enables, IEA; IBA
- colgalt1b (collagen beta(1-O)galactosyltransferase 1b): enables, IEA; ISS; IBA
- colgalt2a (collagen beta(1-O)galactosyltransferase 2a): enables, IBA
- colgalt2b (collagen beta(1-O)galactosyltransferase 2b): enables, IEA; IBA

Identifier: GO:0050211
Parent terms: is a UDP-galactosyltransferase activity; is a catalytic activity, acting on a protein
